# identical protein binding

Organism: Sus scrofa
Source: Gene Ontology annotations
Aspect: molecular function
Evidence codes: IBA biological aspect of ancestor; IDA direct assay; IEA electronic annotation; IPI physical interaction; ISS sequence or structural similarity

Binding to an identical protein or proteins.

Genes annotated directly (12):
- CTPS1 (CTP synthase 1): enables, IBA; IEA
- HADH (hydroxyacyl-CoA dehydrogenase): enables, IDA PMID:9593854; IEA
- TGFB1 (transforming growth factor beta 1): enables, IPI with TGFB1 PMID:21677751; IEA
- DHRS4 (dehydrogenase/reductase 4): enables, IDA PMID:18334214; IPI with DHRS4 PMID:18334214
- INS (insulin): enables, IPI with INS PMID:23416304; IEA
- GNMT (glycine N-methyltransferase): enables, IBA; IEA
- AXIN1 (axin 1): enables, IBA; IEA
- DPEP1 (dipeptidase 1): enables, IDA PMID:8045301
- RENBP (renin binding protein): enables, IDA PMID:11061972; IDA PMID:2050686; IDA PMID:8663114
- AMELX (amelogenin X-linked): enables, IPI with AMELX PMID:11852235; IPI with AMELX PMID:21653221
- TG (thyroglobulin): enables, IDA PMID:11082042; IEA
- QPRT (quinolinate phosphoribosyltransferase): enables, IPI with QPRT PMID:23626766

Genes annotated directly: enables, IEA (1017):
NUDT16, SYT9, RELB, SQSTM1, PRPS2, TNC, TRIM62, ALDH7A1, VSTM2A, MARCKS, VWA1, PRF1, PLXNA2, TP63, ZBED4, RGMB, SH3BP4, PAK2, CEP20, ACADM, MEP1B, SPATA18, RNF8, GRM5, NONO,
FAS, IL6ST, PFKFB1, GRAMD2B, TAF10, TGFBI, NTSR1, TRPM8, CHEK2, MET, DPP4, SEPTIN7, KCNJ2, MX1, RNF17, HJURP, RASSF3, ZFYVE26, PHC2, CEP104, CD84, TRIM39, SMAD2, WAS, MAT2A,
MITD1, BNIP3L, TUBG2, ARID3A, TRIM21, MMP9, MCIDAS, ATP6V1C2, CHKA, BCL2L2, SGTB, CALHM1, LRRK1, MNS1, KCNK16, CGGBP1, ETHE1, FMR1, HIP1R, PPFIBP2, ORAI1, SOD2, LTC4S, NPM1, HSF2,
MKLN1, TK1, JAK2, TMEM79, MYH9, SPG11, SPOPL, CRYBA4, GATA3, APLP2, GPR152, CYSRT1, LOC110258194, CARS1, TRPV5, TYR, TNFAIP3, MBIP, DCTPP1, TRAF6, SLC39A4, ACVR2A, OLFML2A, SMAD6, CTH,
BRK1, NR3C1, TMEM38A, DESI1, SOD1, PPP1R13L, GPSM2, ACP3, MTMR2, HNRNPH1, BAK1, CRYAA, ZNF215, TSN, FATE1, ABCD4, TIPE1, CASP6, DIAPH1, MBD2, MAPK3, GBP1, LECT2, TRIM6, CPNE1,
TRIM23, RNF4, HSCB, PSME3, TERT, MZF1, MUL1, PBLD, PC, CEP55, DRG1, CBS, PLPP4, TMEM115, BIN1, RIPK1, UXS1, GTPBP2, LRRK2, PLA2G6, MLYCD, ASPA, RPRD1A, A0A5G2REG7, TRMT10C,
COLEC11, TRPA1, ABCB10, SP4, EPCIP, TRIM27, HTR2C, FNBP1, CBR2, SACS, ACCS, MAPRE3, TRIM55, SLC16A2, EWSR1, SCUBE1, AFG2B, CD300LB, KCTD11, HVCN1, NUDT14, SHMT2, DES, DMRTA2, MON2,
ABCB7, RASAL3, OIP5, ALDH5A1, STK26, YWHAZ, PADI4, UGDH, TLNRD1, TERF1, FOXC2, CAP2, LDHA, MYC, C1QTNF5, OPTN, FOXJ2, AIRE, TRIM29, CD4, DCTD, P2RX2, DHX8, GAPDH, RHCG,
KLHL7, ZCCHC17, CHMP4A, MYOM3, TLE1, KRTAP6-2, TRIM34, S100A4, TARS1, PRPS1, TAT, MAP3K5, DFFB, HTT, SH3GL1, CSF1, AGXT, IRAK1, CDA, DMRT1, PNMA5, PLLP, MAP3K11, FN1, ZRSR2,
HMG20A, BAG2, SLC9A1, CD79A, ENG, PTK6, TYRP1, ZBTB2, SLC1A1, DVL2, FBXO28, XIAP, CHAF1A, ESR1, NECTIN3, NMI, CAVIN1, RBKS, USP15, ACACA, COIL, HTRA2, DHPS, LDB1, MCM10,
ULK1, CDC42, YWHAQ, VPS9D1, CD226, SYT14, RAF1, PRTG, LRRC8A, PTS, DRD4, APP, PARP1, SH3GL3, NMRAL1, GIMAP2, ALDOA, CHL1, MYOM1, DNMT3A, MICALL1, DAO, ASGR1, ZBTB9, PFKM,
RAB9B, P2RX4, YWHAH, ACY1, CDR2L, CASTOR1, TNFSF18, GRIN3A, PRPF31, MIF, STK3, P4HA1, C1S, JUN, KCTD20, FYN, ALCAM, PRPF19, IFIT3, HSPB8, LYAR, PTPRM, HAS2, ANXA6, TFAP2E,
THAP7, SCUBE3, ZNF24, ATXN1, TNPO3, TTR, SAFB2, USH1G, APCDD1, UBASH3B, STK10, EPM2A, CCT7, DNAL4, CD3E, ESYT1, TASP1, KCTD10, SNX16, AMOTL2, ALAD, CCDC6, TOR2A, UBQLN4, SMARCB1,
VIL1, KATNAL1, HTR2A, BNIPL, GCC2, RBPMS2, NUP153, TWIST1, SGTA, A0A5G2QRP7, PADI6, CDH2, ROBO1, BLM, TIRAP, VEGFD, BANF1, TRIP13, ATF3, NFKB1, MAD2L1, TMCC3, ZP4, SLAMF6, MALT1,
THOC1, ISCA2, ZNHIT6, GLE1, SLC25A13, THG1L, NT5C, TMEM43, HEXIM1, TRAIP, APOA4, PLK4, RNF20, ACE2, CD3D, FUS, ALDH18A1, GIPC2, RYR2, BEX3, USP2, MRM3, NRN1L, ARRDC1, KCNH2,
CERCAM, UBQLN2, USP4, LCK, GDF7, ADORA2A, EZR, EPHA4, ZDHHC17, HOXA1, RPRD1B, L3MBTL3, CASC3, BRI3, SRPX2, PPCDC, TEK, CBLL1, SDC3, AGGF1, ACOT12, ERN1, TRAF5, VAC14, GRHL1,
CCNB1IP1, CASKIN1, TGM1, SLC31A1, STK4, MAVS, GMEB2, MPC2, BOLL, BTBD1, CASP2, LCN2, KCTD9, TRIM68, PAFAH1B1, SPOP, NAXE, HEXIM2, STIL, GOPC, WHRN, BEST1, MPZL1, KIRREL2, SMURF2,
SDCBP2, BTBD3, KCTD6, TWNK, TPCN2, IER5, TMX2, NUTF2, PPCS, KCTD12, CEBPG, CD69, LOC100519314, ZKSCAN1, SACK1A, NELL2, COL7A1, ZNF212, HCFC1, DGAT1, EMILIN3, SEPTIN5, CD53, KLHL2, BACC1,
IRF5, PLD6, MID1, SP1, BLTP3A, NAF1, RAB11FIP3, LY6G5B, PACSIN3, SNX33, LNX1, HOMER3, SNX9, PNPT1, NFIL3, TNN, HMGXB4, TLR1, AICDA, HCN4, NME1, SLAMF7, MESD, ZBTB48, SULT4A1,
F1SMH1, TSLIG3B, THAP1, THAP4, COL1A1, CD2AP, TRIM72, NFE2, PPM1H, GFOD1, FECH, MTSS1, LUC7L, CASTOR2, CLK3, PTPRO, SAMHD1, PIK3CG, SNX1, EPDR1, TNFAIP1, TARBP2, KLHL12, MCPH1, SDC1,
MDM2, TOR1B, SYP, DVL1, RAB9A, BTK, PM20D2, HCN1, SAT1, TRIM41, IFI35, SMARCA4, DAPK1, TNFSF11, SYN2, UBQLN1, SETX, TFRC, ZNF783, RPL22, PRDX6, TRIM32, LOC100520329, TLK2, ADRA1D,
HSF1, CASQ1, RASGRP1, EMILIN1, WNT3A, CIDEB, MID1IP1, TYSND1, CDH13, KMT2A, ATG101, TAF1D, CCDC125, PIK3AP1, FBN1, IKZF3, MAGED1, GNPNAT1, KIF24, STOM, C1QL4, PHF1, RRM1, TRPV3, E2F8,
KCNK12, SLIT2, OPLAH, TIGIT, HOOK2, EPS15, CLDN16, NUFIP1, PMEL, LOC100522569, TLR6, GSS, SSNA1, BABAM1, RAB3IL1, RELA, ADRB2, ATF2, SUMF2, UCK2, DCXR, RAD50, EMSY, EIF2AK3, MBL2,
RACK1, UHRF1, KLRK1, HELT, RNF135, SEPTIN1, DAB2IP, PSPH, TMEM38B, VPS4B, MIS18A, NKAPD1, FLNB, PGBD1, RAG1, TRIM50, PCYT1A, ACTG1, ACACB, ZBTB7B, XBP1, HINT3, ARID5A, ATF6, FSD1,
TLR10, ERBB2, NOP53, S100A16, CEACAM16, ABCG4, ANGPTL4, PYCARD, SUPV3L1, SEPHS1, MYBPC3, GLRX3, AQP1, LCE5A, PCSK1, MRE11, RTRAF, DAAM1, ERFE, ESAM, SRM, SBF2, ERBB3, NOTCH1, TRAF2,
SRRM4, POU3F2, BBOX1, KCNRG, EPOR, EDC3, ETS1, HMBOX1, ITPA, C1QTNF3, YIPF6, CREB1, LEPROTL1, C1QL2, NPL, MAF, TBK1, PTX3, CAT, SPTBN5, PIP4K2C, FCER1G, CLK2, DNM1, TRIM66,
PYCR3, GIPC1, GBP5, ZNRD2, CLCC1, SUB1, LNX2, CEP135, UBE2G2, GCH1, TMEM190, HGF, CALHM2, SORD, AQP5, CEBPA, BRAP, AMFR, FAP, ARMC9, DGKD, PACSIN1, APBA1, NTRK1, BHLHA15,
GPR151, AGER, NECTIN4, PDZK1, ASL, DDX21, GPX4, BORCS6, ASS1, KCNK9, POLG2, IKBKE, SNX8, VWA2, APIP, KCNK1, DMC1, GPX3, FICD, KDM1A, LRRC41, SLC2A1, RPL7, CRYBA2, NFKBIA,
CSRP3, NISCH, MAFB, NUP35, ACTN3, TIMM8A, DEUP1, PLK1, SH3GLB1, TREX1, VEGFA, TFF3, STING1, DNPH1, NAB2, UPP2, GSTA4, PEAK1, VASP, CPSF6, A0A287AD92, LOC100523624, ZBTB16, SYT16, UAP1,
SIAH1, GJB2, TPD52, RNF41, SGSM2, LOC110256000, TLR3, CAMK2A, MIF4GD, CREB3, CDH1, PRKRA, DMRT2, OLR1, DGCR8, TNIP1, RBBP8, CD6, IRF3, NOTCH3, ZNF48, HTRA1, ZBED1, RBCK1, PDIA3,
TRAF1, BNIP3, NCL, SLC30A2, ERCC4, DISC1, BRCA2, TFG, PRNP, MIXL1, AMOTL1, DCPS, KDM6A, BMP1, LONP1, PRPF6, IGHMBP2, MS4A1, IL6, MAD1L1, PAFAH1B3, ROPN1L, NECAB1, TRAF4, FKBP6,
JAM3, NBL1, PPP5C, ABCD1, BLMH, ZP2, GFAP, EPHB2, TAF5, CUL3, BCCIP, ZNF618, DDX39A, WRNIP1, FXR2, FGD4, GABRB3, STAT2, ADSL, FIS1, APOH, GPR139, CRKL, KCNK13, ESD,
GRIPAP1, HAND1, MYD88, NHERF2, TLR2, DECR1, RIGI, FKBP8, FRS3, MSI1, APCS, ANXA4, NT5E, UNC45A, EPM2AIP1, APPL2, BECN1, SHKBP1, MNT, DMBX1, TRIM3, MAFG, INHBA, KDSR, OLIG2,
SLC4A4, HEY2, GGPS1, ATL1, RIPK3, TIMELESS, RALYL, CCDC66, GARS1, SIRAL2, GJB1, CORO1A, ACTB, APLP1, SLC16A7, MDFI, RPIA, ALAS1, SFRP1, C1QTNF6, C1QL3, FOXP3, PYGL, KIF9, CADM1,
HSBP1, CD79B, PALS1, FBXW7, RNF31, SUMF1, TNF, TPRG1L, POU2F3, INCA1, SLBP, KIF5B, CEP57L1, SFTPD, THRSP, HDAC5, LNPK, SDSL, ZDHHC18, PSAP, GDF5, SMAD4, ATM, IFIH1, ITGA2B,
ITGB3, GP1BB, CREBZF, SELENOK, MAPRE2, SLC9B2, ZHX2, TMCC1, DPP9, ATF4, CDC42BPA, ZNF408, KASH5, CEP57, HCN2, XRN2, ZBTB26, MVP, MYPOP, TRIML2, RIPK2, LY6G6C, MTPAP, LRP6, FGFR3,
HTRA3, C1QTNF2, E2F7, CEBPD, LY6G5C, EHD2, GPR62, CHMP1A, CLEC17A, TLR4, RXRA, DYNC1H1, SKI, IMPA1, NMNAT1, SLAMF1, APPL1, P2RX7, SNRPA, SCHIP1, EIF3F, LOC110261286, TRADD, MRI1, CEP290,
TYROBP, CLDN1, FGFR1, EMG1, C1QTNF1, ZKSCAN4, KCTD13, SLC9A3, IGF2R, IK, APOBEC2, HSF4, APBA2, NDC80, FKRP, BAX, CCDC91, TNS2, RB1, TRIM4, ILDR1, IL12B, FAM161A, RAB11FIP2, GSTM3,
JMJD6, CENPC, TOPBP1, KHDRBS3, TPCN1, CD247, DAPK3, CEP85, DPY30, TCL1A, KDR, WRAP53, CPAP, PTPRG, PKD2L1, LOC100739480, PRDX4, GCG, NAMPT, GSTO2, LOC102165761, DMRTA1, CCDC61, ADAMTS5, OLFML2B,
SIRAL1, S100A12, TARDBP, DACT3, PRPF3, ME1, VCP, CNR1, COMMD1, SAV1, PLEKHA3, UGP2, EXOSC8, PGR, SUN1, SDC2, RNF5, FOXO4, PCBD1, NPR2, AOX1, KEAP1, PEX11B, DCP1A, CAD,
BRCA1, FHOD1, MTOR, HTR3A, DLK2, SLC27A1, CCDC92, GPHN, PSMD4, TP73, BIRC2, MAP3K13, CLCN5, PADI3, ZFYVE27, PDGFB, PRDM6

Genes annotated directly: enables, IBA (5):
CTPS2, GNPDA1, GNPDA2, OTOP1, OTOP3

Genes annotated directly: enables, ISS; IEA (8):
- TGFB3 (transforming growth factor beta 3)
- HPCA (hippocalcin)
- FBP1 (fructose-bisphosphatase 1)
- MSTN (myostatin)
- MLC1 (modulator of VRAC current 1)
- SOX10 (SRY-box transcription factor 10)
- CS (citrate synthase)
- TDH (L-threonine dehydrogenase)

Genes annotated directly: enables, IEA; ISS (9):
HMOX1 NEFL SNCA VWF HSPB1 TXNRD1 GAD1 MMUT APOE

Genes annotated directly: enables, ISS (7):
ATP5IF1, DEFB4A, HMGCS2, HPRT1, TALDO1, TPM1, TPM4

Further genes annotated to more specific terms (293):
MVD, CGAS, ABCB9, SPPL2C, PEX11A, SPPL2A, TNNC1, TFAP4, CIDEA, PEX7, AOC1, PADI2, NR6A1, INHBB, NEUROG1, SLC8B1, NADK2, ADRA2A, STAT3, SMIM1, CRPPA, NR2C1, LOC100521743, CASR, WARS1,
GDNF, SNX6, SLC51A, OXCT1, PDCD6, CAV2, GPRASP3, WWTR1, GCA, WHR1, SIRT6, CDSN, GYG1, SPPL3, HNF4A, AMBP, INPP5F, HPD, GEN1, SRGAP2, PDXP, CST7, GLA, JDP2, FZD9,
CRYAB, MAG, NAALADL1, HSD17B4, XPA, NAA60, POU3F3, NR2F2, DARS2, CARNMT1, BARD1, GRHPR, PIP4K2B, DPYD, TFAP2B, PON2, ADRB3, PSMD7, SOX6, SLC39A13, OXA1L, RDH5, ZBTB38, FBXO4, PON1,
ABAT, LOC102159422, ALDH1A3, PIP4K2A, CYP2R1, PHETA2, TOP2A, MORC2, PLN, TMEM132A, THBS1, ZNF174, CISD2, GRM6, ME3, TRNT1, RABEP1, ECE1, MDH2, KYAT1, DST, DSCAML1, CNOT9, XPNPEP3, ITPR1,
PHETA1, ADIPOQ, GLB1, PPP1R1B, IZUMO3, BHLHE41, STAT1, CLN6, LOC733579, STC2, MIGA2, RASIP1, ABCD2, GZMA, S100Z, FXR1, HEYL, SRF, CPOX, IL17D, GOLGA5, JCHAIN, CIP2A, ZBTB1, PDLIM4,
ADA2, CALCOCO2, XPNPEP1, SNF8, MTUS2, ADAM10, CSF1R, PANK3, HMGCS1, HES1, C16orf89, LPL, EFEMP2, HNF1B, BIRC5, RRAGA, TARS2, TBC1D22A, AIMP1, CHUK, HAND2, HM13, GLCE, NOS2, DROSHA,
SLC30A8, ACSL6, EXT1, BHLHE40, JAML, LRP4, HIF1AN, TERF2, CITED1, MYOD1, SMCHD1, CACYBP, ISCU, SLC4A1, TLR9, GID8, NR0B2, DCLRE1B, CLTRN, KIF20B, IL17F, PSMF1, HESX1, STUB1, ACOX1,
EIF2AK1, TSC2, CCDC88A, BOK, MASP1, TPPP, FLRT3, MID2, VPS25, FIBIN, WRN, MGAT2, HPGDS, CPQ, LYRM4, ST3GAL2, APOA1, GRPEL2, DNTTIP1, F11R, PTPRT, PITPNM1, A0A287AV28, ADD2, SFPQ,
PTH1R, EEA1, ENPP1, KYNU, HHEX, COL9A3, TRPC6, ALDH3A2, CEP43, SLC11A1, PDXK, S100A5, ROM1, ACOD1, IMPA2, MSH2, NACC2, HOGA1, ABCD3, PDGFC, NPR3, PDGFRA, CEP131, VAPB, RBM11,
ENDOG, ZHX3, TOX3, TMIGD1, ERBB4, XDH, MFSD1, PRPH2, TYW5, PGRMC1, HSD11B1, TMEM192, PAXX, S100A6, MTHFD1L, CRYL1, PECAM1, ZNF318, TCF3, FUT9, PDCD10, HIP1, TGFB2, UCP2, GPD1,
ADRA2C, AMHR2, ARNT, DIAPH3, CENPF, NAGA, TPI1, GPD1L, CDADC1, PDK2, PRMT2, CER1, COL9A1, SLC26A5, TPST1, FGFR2, MMACHC, DUSP29, GADD45A, RNF40, PML, RAP1GAP, KNSTRN, GREM1, USF2,
ZDHHC3, ANG, ZDHHC2, I3LDV8, TMEM266, EXD2, RABL3, CLCN1, COQ9, ST6GAL1, CIB2, IRAK2, PTGS2, MAP3K12, CANT1, STAT5B, NR0B1, ABCG1

Identifier: GO:0042802
Synonyms: isoform-specific homophilic binding
Parent terms: is a protein binding
Child terms with annotated genes: protein homodimerization activity (449)
